Transcription factor: TERF2 (telomeric repeat binding factor 2)
Species: Homo sapiens
Database: ChEA3 tissue library, ovary
Content: genes co-expressed with the factor in samples of this tissue

Co-expressed genes (300):
TPM3P1, CTC-512J14.5, RPS17P5, RP11-52B19.1, RP11-73B8.2, RPS3AP15, RP11-20O24.4, OLA1P1, OR6K1P, BRD7P5, RP1-313L4.4, FUNDC2P2, LGALS12, CHCHD3P1, RPL29P22, CELF6, RP11-432M8.12, RP11-216N21.2, RP11-302B13.1, RP11-204K16.1, MTATP6P2, AC015849.14, NPM1P31, SUMO2P4, AC009302.2,
IGKV2D-24, RP11-57C19.6, NDUFB4P12, RPS4XP9, RP11-421N8.1, RP3-445O10.1, CTA-331F8.1, OR7M1P, RP11-297K7.1, RP11-483K5.2, RP11-321E2.6, AC012513.4, RPSAP61, MEX3B, RP11-350E12.5, TIMM8AP1, FAM86LP, MTX1LP, KRT8P19, RP11-449H3.3, GARIN6, NACAP8, RPS26P6, RPS24P13, AC005740.3,
CCNJP2, RP11-33B1.1, TOP1MT, LINC02694, TTC24, HNRNPA1P23, NDUFB4P3, RPS3AP25, CH507-42P11.1, RP11-113C12.4, NPM1P9, RPL32P31, AKR1C7P, FTH1P21, RP13-15M17.1, RPS26P8, TPMTP1, NPM1P12, AC079834.1, MCM3AP, NPM1P51, AC017081.2, OR2L8, RP11-7D5.2, CH17-124M20.1,
PTGES3P2, VIPAS39, TBC1D3H, AC005041.11, MAN2A2, RP11-299L17.1, AC108479.2, APOBEC3H, ABRAXAS2, PCDHA14, NLRX1, IKZF4, PARP4P2, MTHFD1P1, HAND1, CTD-2022H16.3, OMP, SLC39A7, EIF4BP5, NPM1P21, ABC13-48559800H2.1, TNFSF13B, RP13-726E6.2, KRT8P35, GOLGA2P5,
GPR25, NDUFB4P2, RASA4CP, AC107983.4, ZNF593, RNF111, DCTN2, AL021546.6, CDC42EP3P1, AC138645.2, CD101, ODF2, BMPR1AP2, FTH1P7, EIF1AXP1, CH17-184J24.1, AC005740.4, C20orf202, HSPA8P1, RP11-832N8.1, DBT, WDR97, CALM2P2, CCER2, RP11-804M7.1,
SULT4A1, HSPA8P16, RP11-170M17.2, AP5S1, RP11-849H4.2, ROM1, RPL3P9, FAM86FP, CD84, NELFE, RPH3AL, CDC37L1, DDX11L2, CASR, EEF1B2P3, CFAP20DC, ZNF619, RPS3P6, RP11-83J16.1, RP5-867C24.1, GOLGA5P1, KCNK12, MTRNR2L7, RP11-582E3.4, RPS12P26,
IMMP1L, TBC1D3, ANKRD42, SP4, CLCNKA, SIRPA, FBXL21P, RP11-757F18.3, RP11-193H5.2, HMGB3P1, RPGRIP1, GDPD2, RPL17P50, PRORP, AC090498.1, RP11-624L12.1, CTD-2666L21.2, ADORA3, SPTLC1P1, LY75-CD302, DIS3L, PTPRR, HSPA12B, RP11-51O6.1, EEF1A1P1,
RP11-514O12.4, RBM34, CCDC102A, DDX39A, PGAM1P5, ALDH1B1, EEF1A1P2, TBC1D3C, SYP, RPL4P5, FAM91A3P, UTP14C, OR2A20P, OR2A9P, GPX1P1, OR2K2, CDK11A, CTC-429P9.4, AQP11, FBXL22, SLC12A9, ZNF396, CTC-273B12.7, SFXN5, SHLD2P2,
TTC9C, IPO7P1, CTD-2331H12.8, HSPA8P5, RCN1P2, XXYLT1, OR7E14P, UNC93B3, PPIB, THUMPD3P1, SYNM, RP11-445P17.6, RP11-415I12.2, ADGRE5, RPS3AP47, LLFOS-48D6.2, MTMR9LP, DPCD, PKMP1, KIF7, POLR1B, RP13-104F24.1, ANKRD39, IDH3B, TMEM42,
GTF3C5, HLA-T, SPATA18, ENPP7P10, VXN, TAS2R3, ATIC, HMGB3P8, MYO6, ZNF200, RP1-317E23.6, MBTPS2, LILRA6, LINGO4, HLCS, GGCX, GABRR2, RIC8A, RP11-212P7.1, IGSF22, KRT42P, SSX1, CYB5D1, NUDT4B, NUDT4P2,
KCTD2, NSUN6, AC060834.2, RSRC2, FMR1, RP11-267J23.4, NCAPD3, CATSPERD, GOLGA8G, CCT6P2, RAC1P2, TAGLN3, ODAD3, BEND3P1, CHKA, TMEM151B, FBXO10, FBLN7, DLST, PNLDC1, CPNE7, CREB3L2, PROS2P, EP400P1, PDCL,
HNRNPA1P3, SH3TC2, AFG1L, EFHD2, ZMYND15, NOM1, SNX11, NOS2P3, RP11-89K11.1, ATP5IF1, AURKB, OPRD1, SLC30A2, GAPDHP61, ARF4P1, B9D2, SNAPC4, IGFL4, TK2, RP11-87C12.2, SKOR2, NDUFB4, NGLY1, RAB43P1, EIF4A3
